Phenotype: abnormal circulating amylase level
Species: Mus musculus
Database: Mouse Genome Informatics, Mammalian Phenotype annotations of single-gene genotypes
Description: any anomaly in the concentration of a group of amylolytic enzymes that cleave starch, glycogen, and related alpha-1,4-glucans in the blood
Identifier: MP:0008804
Synonyms: abnormal circulating diastase level
Parent terms: is a abnormal circulating enzyme level
Child terms with annotated genes: decreased circulating amylase level (40); increased circulating amylase level (100)

Genes whose perturbation gives this phenotype (1):
- Vamp8 (vesicle-associated membrane protein 8): Vamp8<tm1Hong>/Vamp8<tm1Hong> PMID:18535671

Further genes annotated to more specific terms (139):
- Relb (Relb proto-oncogene, NFKB subunit)
- Ncaph2 (non-SMC condensin II complex, subunit H2)
- Pfn1 (profilin 1)
- Shmt1 (serine hydroxymethyltransferase 1 (soluble))
- Cpa1 (carboxypeptidase A1, pancreatic)
- Chic2 (cysteine-rich hydrophobic domain 2)
- Vps13c (vacuolar protein sorting 13C)
- Firrm (FIGNL1 interacting regulator of recombination and mitosis)
- Ampd2 (adenosine monophosphate deaminase 2)
- Strbp (spermatid perinuclear RNA binding protein)
- Tmprss15 (transmembrane protease, serine 15)
- Daam2 (dishevelled associated activator of morphogenesis 2)
- Rgsc522
- Zmym4 (zinc finger, MYM-type 4)
- Elovl6 (ELOVL fatty acid elongase 6)
- Tram2 (translocating chain-associating membrane protein 2)
- Prss3b (serine protease 3B)
- Nfkb1 (nuclear factor of kappa light polypeptide gene enhancer in B cells 1, p105)
- Col4a3 (collagen, type IV, alpha 3)
- Cibar1 (CBY1 interacting BAR domain containing 1)
- Ankhd1 (ankyrin repeat and KH domain containing 1)
- Glra2 (glycine receptor, alpha 2 subunit)
- Abcb11 (ATP-binding cassette, sub-family B member 11)
- Nrgn (neurogranin)
- Lrba (LPS-responsive beige-like anchor)
- Pzp2 (PZP alpha-2-macroglobulin like 2)
- Ide (insulin degrading enzyme)
- Cisd2 (CDGSH iron sulfur domain 2)
- Sfpq (splicing factor proline/glutamine rich (polypyrimidine tract binding protein associated))
- Fbn2 (fibrillin 2)
- Rnf145 (ring finger protein 145)
- Barx2 (BarH-like homeobox 2)
- Sytl1 (synaptotagmin-like 1)
- Rgsc172
- Mib2 (mindbomb E3 ubiquitin protein ligase 2)
- Oat (ornithine aminotransferase)
- Pramel31 (PRAME like 31)
- Prdm4 (PR domain containing 4)
- Neto2 (neuropilin (NRP) and tolloid (TLL)-like 2)
- Glt8d2 (glycosyltransferase 8 domain containing 2)
- Cbr2 (carbonyl reductase 2)
- Wbp2 (WW domain binding protein 2)
- Scn4a (sodium channel, voltage-gated, type IV, alpha)
- Fgf22 (fibroblast growth factor 22)
- Gatm (glycine amidinotransferase (L-arginine:glycine amidinotransferase))
- Rbpjl (recombination signal binding protein for immunoglobulin kappa J region-like)
- Itch (itchy, E3 ubiquitin protein ligase)
- Snca (synuclein, alpha)
- Arhgap30 (Rho GTPase activating protein 30)
- Ap4e1 (adaptor-related protein complex AP-4, epsilon 1)
- Cib3 (calcium and integrin binding family member 3)
- Pcsk2 (proprotein convertase subtilisin/kexin type 2)
- Prkab1 (protein kinase, AMP-activated, beta 1 non-catalytic subunit)
- Rgsc629
- Adgrg5 (adhesion G protein-coupled receptor G5)
- Erlin2 (ER lipid raft associated 2)
- Col1a2 (collagen, type I, alpha 2)
- Col4a5 (collagen, type IV, alpha 5)
- Atp5mk (ATP synthase membrane subunit k)
- Aqp1 (aquaporin 1)
- Fkbp10 (FK506 binding protein 10)
- Rgsc370
- Cbx6 (chromobox 6)
- Cyba (cytochrome b-245, alpha polypeptide)
- Bach2 (BTB and CNC homology, basic leucine zipper transcription factor 2)
- Nsun2 (NOL1/NOP2/Sun domain family member 2)
- Hr (Hr, lysine demethylase and nuclear receptor corepressor)
- Sidt2 (SID1 transmembrane family, member 2)
- Gba1 (glucosylceramidase beta 1)
- Retreg3 (reticulophagy regulator family member 3)
- Pitx3 (paired-like homeodomain transcription factor 3)
- Rgsc1472
- Cd1d1 (CD1d1 antigen)
- Cog6 (component of oligomeric golgi complex 6)
- Gosr2 (golgi SNAP receptor complex member 2)
- Emcn (endomucin)
- Pax5 (paired box 5)
- Gja8 (gap junction protein, alpha 8)
- Capn12 (calpain 12)
- Duoxa2 (dual oxidase maturation factor 2)
- Kcnj6 (potassium inwardly-rectifying channel, subfamily J, member 6)
- Herc1 (HECT and RLD domain containing E3 ubiquitin protein ligase family member 1)
- Daam1 (dishevelled associated activator of morphogenesis 1)
- Sik3 (SIK family kinase 3)
- Mybpc3 (myosin binding protein C, cardiac)
- Xdh (xanthine dehydrogenase)
- Pak2 (p21 (RAC1) activated kinase 2)
- Alms1 (ALMS1, centrosome and basal body associated)
- Pcsk9 (proprotein convertase subtilisin/kexin type 9)
- Rap1gap (Rap1 GTPase-activating protein)
- Slc25a10 (solute carrier family 25 (mitochondrial carrier, dicarboxylate transporter), member 10)
- Tbc1d22a (TBC1 domain family, member 22a)
- Gria1 (glutamate receptor, ionotropic, AMPA1 (alpha 1))
- Wfdc2 (WAP four-disulfide core domain 2)
- Mllt3 (myeloid/lymphoid or mixed-lineage leukemia; translocated to, 3)
- Slc29a3 (solute carrier family 29 (nucleoside transporters), member 3)
- Cyb561 (cytochrome b-561)
- Chaf1b (chromatin assembly factor 1, subunit B)
- Cant1 (calcium activated nucleotidase 1)
- Phyh (phytanoyl-CoA hydroxylase)
- Wac (WW domain containing adaptor with coiled-coil)
- Ints9 (integrator complex subunit 9)
- Slco1b2 (solute carrier organic anion transporter family, member 1b2)
- Agl (amylo-1,6-glucosidase, 4-alpha-glucanotransferase)
- Ncf4 (neutrophil cytosolic factor 4)
- Epg5 (ectopic P-granules 5 autophagy tethering factor)
- Dnaaf19 (dynein axonemal assembly factor 19)
- Itsn1 (intersectin 1 (SH3 domain protein 1A))
- Ccpg1 (cell cycle progression 1)
- Nrxn1 (neurexin I)
- Mphosph9 (M-phase phosphoprotein 9)
- Abcb4 (ATP-binding cassette, sub-family B member 4)
- Zfp341 (zinc finger protein 341)
- Ush1c (USH1 protein network component harmonin)
- Gdap2 (ganglioside-induced differentiation-associated-protein 2)
- Man2a1 (mannosidase 2, alpha 1)
- Gimap6 (GTPase, IMAP family member 6)
- Ceacam3 (CEA cell adhesion molecule 3)
- Arhgef18 (Rho/Rac guanine nucleotide exchange factor 18)
- Ube2j1 (ubiquitin-conjugating enzyme E2J 1)
- Susd6 (sushi domain containing 6)
- Izumo1r (IZUMO1 receptor, JUNO)
- Kctd1 (potassium channel tetramerisation domain containing 1)
- Slc16a2 (solute carrier family 16 (monocarboxylic acid transporters), member 2)
- Jmjd7 (jumonji domain containing 7)
- Chd9 (chromodomain helicase DNA binding protein 9)
- Pdzd8 (PDZ domain containing 8)
- Mug1 (murinoglobulin 1)
- Cybc1 (cytochrome b 245 chaperone 1)
- Cadps2 (Ca2+-dependent activator protein for secretion 2)
- Lepr (leptin receptor)
- Slc38a10 (solute carrier family 38, member 10)
- Wdr45 (WD repeat domain 45)
- Gnao1 (guanine nucleotide binding protein, alpha O)
- Usp54 (ubiquitin specific peptidase 54)
- Prrt2 (proline-rich transmembrane protein 2)
- Tmem127 (transmembrane protein 127)
- Gna11 (guanine nucleotide binding protein, alpha 11)
- Rnf157 (ring finger protein 157)
